Organism: Homo sapiens
Source: Harmonizome dataset HPO Gene-Disease Associations
Set type: phenotype
Association: gene-phenotype associations by mapping disease genes to disease phenotypes
Measurement: association by data aggregation

Genes (19):
- NFIX (nuclear factor I X)
- LMNA (lamin A/C)
- DSP (desmoplakin)
- INSR (insulin receptor)
- KRT17 (keratin 17)
- FAM20C (FAM20C golgi associated secretory pathway kinase)
- AMER1 (APC membrane recruitment protein 1)
- JUP (junction plakoglobin)
- DHCR7 (7-dehydrocholesterol reductase)
- MKS1 (MKS transition zone complex subunit 1)
- EHMT1 (euchromatic histone lysine methyltransferase 1)
- EVC2 (EvC ciliary complex subunit 2)
- RPS6KA3 (ribosomal protein S6 kinase A3)
- ZMPSTE24 (zinc metallopeptidase STE24)
- ANO5 (anoctamin 5)
- EVC (EvC ciliary complex subunit 1)
- GLI3 (GLI family zinc finger 3)
- PTH1R (parathyroid hormone 1 receptor)
- NSD1 (nuclear receptor binding SET domain protein 1)

Set: advanced eruption of teeth
Premature tooth eruption, which can be defined as tooth eruption more than 2 SD earlier than the mean eruption age. (Human Phenotype Ontology, HP_0006288)
Link: http://compbio.charite.de/hpoweb/showterm?id=HP:0006288
